PMC2637651__F3
Homo sapiens, Harmonizome dataset PFOCR Pathway Figure Associations 2023

Transcriptomes in Healthy and Diseased Gingival Tissues (Pathway Figure Optical Character Recognition, )

Study: PMC2637651
Link: https://pfocr.wikipathways.org/figures/PMC2637651__F3.html
Set type: pathway

Genes (14):
BDNF, CD14, CRKL, DAXX, EGF, FAS, FLNA, MAX, MKKS, MOS, MPI, NLK, STS, TAB2
